microRNA set: Hs3st5
Species: Mus musculus
Database: miEAA, miRTarBase mature

microRNAs (1):
mmu-miR-324-3p
